# hereditary night blindness

Organism: Drosophila melanogaster
Source: Alliance of Genome Resources disease annotations
Evidence codes: IEA electronic annotation

Associated genes (1):
- krz (kurtz): implicated via orthology, IEA based on SAG (Hsa)

Further genes annotated to more specific terms (14):
Ca-alpha1D, CG13526, CG31760, CG34357, CG43795, Galphai, Gbeta13F, Gprk2, mtt, nan, Nckx30C, Pde6, smog, Trpm

Identifier: DOID:8498
Synonyms: congenital night blindness; Oguchi's disease; Oguchi disease; Stationary night blindness, Oguchi type
Parent terms: is a night blindness; is a Hereditary Eye Diseases
Child terms with annotated genes: congenital stationary night blindness (15)
